sulfurtransferase activity
Caenorhabditis elegans, Gene Ontology annotations

Catalysis of the transfer of sulfur atoms from one compound (donor) to another (acceptor).

Identifier: GO:0016783
Synonyms: sulphurtransferase activity
Parent terms: is a transferase activity, transferring sulphur-containing groups
Child terms with annotated genes: thiosulfate-cyanide sulfurtransferase activity (7); molybdenum cofactor sulfurtransferase activity (1); 3-mercaptopyruvate sulfurtransferase activity (7); lipoate synthase activity (1); molybdopterin synthase activity (2); cysteine desulfurase activity (1); molybdopterin-synthase sulfurtransferase activity (1)
Aspect: molecular function
Evidence codes: IBA biological aspect of ancestor; IEA electronic annotation; IMP mutant phenotype

Genes annotated directly (3):
- mttu-1 (putative mitochondrial tRNA-specific 2-thiouridylase 1): enables, IEA; IBA
- tut-2 (Cytoplasmic tRNA 2-thiolation protein 2): enables, IBA
- tut-1 (Cytoplasmic tRNA 2-thiolation protein 1): enables, IMP PMID:19145231

Genes annotated directly: enables, IEA (9):
lias-1, moc-3, mpst-1, mpst-2, mpst-3, mpst-4, mpst-5, mpst-6, mpst-7

Further genes annotated to more specific terms (4):
- moc-6 (Molybdopterin synthase sulfur carrier subunit)
- mocs-1 (Molybdenum cofactor sulfurase)
- nfs-1 (cysteine desulfurase)
- nmrk-1 (Molybdopterin synthase catalytic subunit)
